GO term: specification of loop of Henle identity
Species: Rattus norvegicus
Database: Gene Ontology annotations
Description: The process in which the loop of Henle of the kidney nephron acquires its identity.
Identifier: GO:0072086
Synonyms: specification of intermediate tubule identity
Parent terms: is a specification of nephron tubule identity; part of loop of Henle development
Aspect: biological process
Evidence codes: IEA electronic annotation; ISO sequence orthology

Genes annotated directly (4):
- Hes5 (hes family bHLH transcription factor 5): involved in, ISO
- Irx1 (iroquois homeobox 1): involved in, IEA; ISO
- Irx2 (iroquois homeobox 2): involved in, ISO
- Irx3 (iroquois homeobox 3): involved in, IEA; ISO
